Organism: Homo sapiens
Source: Harmonizome dataset HMDB Metabolites of Enzymes
Set type: metabolite
Association: protein-metabolite associations by manual literature curation
Measurement: association by literature curation

Genes (62):
CYP3A7 CYP2A6 CYP2A7 HSD17B7 HSD17B6 CYP19A1 UGT2B15 SLCO1B1 UGT1A5 NR1I2 SLCO1A2 CYP1B1 CYP4Z1 UGT2B4 UGT2B7 CYP3A43 ABCB1 UGT1A6 SLC22A3 UGT2B17 UGT1A7 SLC22A2 ABCG2 CYP2C18 CYP3A5
CYP2E1 CYP2C8 CYP1A2 CYP2B6 CYP2A13 CYP2C9 ESR2 SLCO2B1 HSD17B8 CYP1A1 ESR1 UGT1A1 UGT2A3 UGT2B10 HSD17B11 UGT2B11 CYP2J2 UGT1A9 HSD17B1 SHBG UGT1A8 SLC22A11 HSD17B2 UGT1A3 CYP2C19
CYP4B1 UGT1A10 UGT2A1 UGT2B28 CYP4X1 CYP2D6 SLC22A1 UGT1A4 CYP3A4 CYP2F1 HSD17B12 CYP2S1

Gene list: Estradiol
A 3-hydroxy steroid that is estra-1,3,5(10)-triene substituted by hydroxy groups at positions 3 and 17. (Chemical Entities of Biological Interest Ontology, CHEBI_23965)
Link: http://www.hmdb.ca/metabolites/HMDB00151
